# HIRA (histone cell cycle regulator) (part 1 of 6)

Organism: Homo sapiens
Source: GTRD 20.06
Method: at least one ChIP-seq meta-cluster of the factor in the promoter, -1000 to +100 bp from the transcription start site

Bound genes (16447):
5S_rRNA, 7SK, A1BG-AS1, A2M-AS1, A3GALT2, AAAS, AACS, AADAT, AAGAB, AAK1, AAMDC, AANAT, AAR2, AARS1, AARSD1, AASDH, AASDHPPT, AATF, ABALON, ABCA1, ABCA11P, ABCA15P, ABCA17P, ABCA3, ABCA5,
ABCA6, ABCA7, ABCB10, ABCB6, ABCB9, ABCC1, ABCC10, ABCC12, ABCC3, ABCC4, ABCC5, ABCC8, ABCC9, ABCD3, ABCD4, ABCE1, ABCF1, ABCF2, ABCF3, ABCG1, ABCG2, ABCG4, ABHD1, ABHD10, ABHD11,
ABHD12, ABHD12B, ABHD13, ABHD14A-ACY1, ABHD14B, ABHD15, ABHD16A, ABHD17B, ABHD17C, ABHD18, ABHD2, ABHD3, ABHD4, ABI1, ABI2, ABI3BP, ABITRAM, ABL1, ABL2, ABLIM1, ABLIM2, ABLIM3, ABO, ABR, ABRAXAS1,
ABRAXAS2, ABT1, ABTB1, ABTB2, ABTB3, AC001226.1, AC002128.1, AC002310.4, AC002368.1, AC002401.4, AC002456.1, AC002470.1, AC003101.2, AC003102.1, AC003685.1, AC003986.1, AC003986.2, AC003986.3, AC003988.1, AC004080.2, AC004156.1, AC004466.1, AC004466.2, AC004528.2, AC004542.1,
AC004691.1, AC004702.1, AC004706.1, AC004771.3, AC004771.4, AC004803.1, AC004817.3, AC004825.2, AC004839.2, AC004854.2, AC004870.2, AC004895.1, AC004917.1, AC005005.3, AC005008.2, AC005013.1, AC005041.3, AC005046.1, AC005104.1, AC005162.2, AC005180.1, AC005224.1, AC005225.2, AC005229.4, AC005256.1,
AC005288.1, AC005306.1, AC005324.5, AC005329.2, AC005332.1, AC005332.3, AC005332.4, AC005342.1, AC005486.1, AC005520.5, AC005523.1, AC005540.1, AC005586.2, AC005606.1, AC005606.2, AC005609.2, AC005609.5, AC005614.1, AC005618.2, AC005618.3, AC005625.1, AC005696.1, AC005696.2, AC005703.1, AC005736.2,
AC005746.2, AC005759.1, AC005785.1, AC005786.2, AC005789.1, AC005837.4, AC005845.1, AC005912.2, AC005944.1, AC006058.3, AC006063.1, AC006111.1, AC006115.1, AC006116.9, AC006148.1, AC006159.2, AC006213.2, AC006238.1, AC006441.3, AC006449.6, AC006450.1, AC006483.2, AC006504.7, AC006547.2, AC007029.1,
AC007250.1, AC007292.2, AC007292.3, AC007378.1, AC007405.3, AC007513.1, AC007563.2, AC007637.1, AC007663.3, AC007686.3, AC007881.3, AC007922.1, AC007950.2, AC007953.1, AC008060.2, AC008063.2, AC008083.3, AC008115.1, AC008115.3, AC008147.1, AC008406.3, AC008429.3, AC008443.4, AC008522.1, AC008543.5,
AC008567.2, AC008572.1, AC008608.2, AC008622.2, AC008676.1, AC008734.2, AC008735.1, AC008735.2, AC008735.4, AC008736.2, AC008738.1, AC008738.5, AC008750.5, AC008840.1, AC008875.1, AC008894.1, AC008897.2, AC008972.1, AC009065.1, AC009065.5, AC009065.7, AC009088.1, AC009088.2, AC009093.2, AC009093.6,
AC009097.4, AC009126.1, AC009133.2, AC009133.4, AC009163.7, AC009166.1, AC009269.3, AC009269.5, AC009276.1, AC009309.1, AC009403.2, AC009407.1, AC009487.1, AC009487.3, AC009495.3, AC009511.2, AC009522.1, AC009560.1, AC009570.1, AC009656.1, AC009806.1, AC009812.1, AC009831.1, AC009961.1, AC010205.1,
AC010271.2, AC010319.3, AC010325.2, AC010326.3, AC010333.3, AC010336.1, AC010336.2, AC010487.3, AC010504.1, AC010632.1, AC010654.1, AC010729.2, AC010735.2, AC010761.1, AC010761.2, AC010761.4, AC010761.5, AC010761.6, AC010768.2, AC010776.2, AC010894.3, AC010913.1, AC010973.2, AC010980.1, AC010997.3,
AC010997.5, AC011450.1, AC011466.1, AC011468.1, AC011468.5, AC011479.3, AC011484.1, AC011495.3, AC011498.1, AC011498.2, AC011500.3, AC011510.1, AC011511.3, AC011753.2, AC011815.1, AC012065.1, AC012184.1, AC012306.2, AC012313.5, AC012313.7, AC012358.3, AC012456.2, AC012464.3, AC012485.1, AC012508.1,
AC012574.1, AC012615.1, AC012615.2, AC012676.1, AC012676.3, AC013394.1, AC013403.2, AC013451.2, AC013452.2, AC013509.1, AC013553.3, AC013565.3, AC013652.2, AC013762.1, AC015674.1, AC015712.1, AC015726.1, AC015795.1, AC015802.4, AC015813.1, AC015813.4, AC015849.2, AC015849.4, AC015871.4, AC015912.3,
AC015936.2, AC016027.1, AC016257.1, AC016405.2, AC016586.1, AC016700.3, AC016737.2, AC016738.1, AC016773.1, AC016831.1, AC016876.3, AC017002.1, AC017083.1, AC017100.1, AC017104.1, AC017104.3, AC017116.1, AC018553.2, AC018558.2, AC018653.1, AC018653.3, AC018755.1, AC018761.2, AC018766.1, AC018866.1,
AC018926.2, AC019131.1, AC019254.1, AC020558.1, AC020656.2, AC020659.2, AC020661.2, AC020765.2, AC020910.5, AC020922.3, AC020922.4, AC020931.1, AC020934.2, AC020978.4, AC021016.3, AC021134.1, AC021146.12, AC021231.1, AC021422.1, AC021491.1, AC021549.1, AC021594.2, AC022001.3, AC022098.2, AC022098.4,
AC022113.1, AC022167.1, AC022167.2, AC022182.1, AC022201.2, AC022364.1, AC022509.3, AC022613.2, AC022784.3, AC022884.1, AC022916.1, AC023034.2, AC023137.1, AC023302.1, AC023310.4, AC023389.1, AC023509.3, AC023790.2, AC023825.2, AC023908.1, AC024267.6, AC024361.3, AC024560.1, AC024575.1, AC024884.2,
AC024909.1, AC025031.4, AC025165.4, AC025176.1, AC025257.1, AC025259.1, AC025287.2, AC025442.1, AC025754.1, AC025766.1, AC026124.2, AC026191.1, AC026202.2, AC026202.3, AC026316.2, AC026401.1, AC026461.3, AC026471.1, AC026471.3, AC026471.4, AC026495.1, AC026691.1, AC026726.1, AC026770.1, AC026780.2,
AC026803.1, AC026803.2, AC026954.3, AC027243.1, AC027243.2, AC027290.1, AC027307.1, AC027335.1, AC027373.1, AC027449.1, AC027644.3, AC027682.4, AC027682.6, AC034102.3, AC034102.6, AC034206.1, AC040170.1, AC040904.1, AC040977.1, AC044849.1, AC048341.2, AC051619.7, AC051619.8, AC051649.1, AC053503.5,
AC055811.3, AC062015.1, AC064801.1, AC064836.3, AC067750.1, AC067817.1, AC067817.2, AC067930.1, AC068025.1, AC068234.3, AC068385.1, AC068418.1, AC068473.5, AC068580.1, AC068675.1, AC068724.1, AC068790.2, AC068790.3, AC068790.6, AC068831.6, AC068987.2, AC069079.1, AC069148.1, AC069213.1, AC069287.2,
AC072039.2, AC073046.1, AC073263.2, AC073283.2, AC073389.1, AC073508.3, AC073842.2, AC073896.4, AC073957.1, AC074031.1, AC074032.1, AC074044.1, AC074050.2, AC074099.1, AC074135.1, AC074212.1, AC074286.1, AC078846.1, AC078850.2, AC078909.1, AC078929.1, AC078980.1, AC079070.1, AC079174.1, AC079305.1,
AC079305.3, AC079336.4, AC079447.1, AC079598.1, AC079610.1, AC079760.1, AC079834.2, AC079866.2, AC079949.1, AC079949.2, AC080013.5, AC080038.2, AC080188.1, AC083843.2, AC083862.2, AC083880.1, AC083900.1, AC084018.1, AC084018.2, AC084082.1, AC084117.1, AC084125.4, AC084346.1, AC084398.2, AC084864.1,
AC084876.1, AC087164.1, AC087190.1, AC087235.2, AC087239.1, AC087276.2, AC087284.1, AC087289.2, AC087292.1, AC087386.1, AC087388.1, AC087439.1, AC087518.1, AC087521.3, AC087620.1, AC087623.1, AC087623.2, AC087623.3, AC087664.1, AC087752.3, AC087854.1, AC087893.2, AC090023.2, AC090115.1, AC090358.1,
AC090360.1, AC090409.1, AC090527.3, AC090559.2, AC090607.5, AC090617.1, AC090617.2, AC090617.3, AC090826.2, AC090844.2, AC090912.1, AC090922.1, AC090948.2, AC090970.2, AC090983.1, AC091133.3, AC091173.1, AC091212.1, AC091271.1, AC091544.4, AC091564.2, AC091564.3, AC091564.6, AC091588.1, AC091820.2,
AC091965.1, AC092067.1, AC092069.1, AC092070.3, AC092117.1, AC092120.1, AC092143.2, AC092155.1, AC092171.4, AC092265.1, AC092295.1, AC092468.1, AC092574.2, AC092634.4, AC092667.1, AC092720.1, AC092747.1, AC092807.2, AC092807.3, AC092810.3, AC092849.2, AC093152.1, AC093249.2, AC093484.4, AC093503.1,
AC093503.2, AC093512.1, AC093585.1, AC093620.1, AC093627.1, AC093627.3, AC093677.2, AC093732.1, AC093865.1, AC096631.1, AC096649.1, AC097372.1, AC097451.1, AC097505.1, AC097724.1, AC098614.1, AC098934.4, AC099066.1, AC099343.2, AC099508.1, AC099509.2, AC099541.1, AC099811.5, AC100778.2, AC100778.3,
AC100793.2, AC100835.1, AC103591.3, AC103702.1, AC103724.3, AC103740.2, AC103952.1, AC104116.1, AC104123.1, AC104187.1, AC104389.5, AC104472.1, AC104521.1, AC104532.2, AC104564.3, AC104564.5, AC104662.2, AC104695.4, AC104777.1, AC105020.6, AC105137.2, AC105206.1, AC105384.1, AC105389.1, AC105390.1,
AC106028.2, AC106028.4, AC106028.5, AC106739.1, AC107072.1, AC107241.1, AC107308.1, AC107884.2, AC107973.1, AC108002.1, AC108058.1, AC108134.2, AC108142.1, AC108449.3, AC108488.1, AC108673.2, AC108751.4, AC109322.1, AC110285.5, AC110285.6, AC110769.1, AC110769.2, AC111182.1, AC112220.2, AC112236.2,
AC112907.1, AC112907.3, AC113189.1, AC113398.2, AC113418.1, AC114271.1, AC114341.1, AC114489.1, AC114956.1, AC114956.3, AC115102.1, AC115618.1, AC115618.2, AC116021.1, AC116312.1, AC116667.1, AC117383.1, AC117394.2, AC117500.1, AC118553.1, AC120024.1, AC120053.1, AC120114.2, AC120498.9, AC121338.1,
AC121338.2, AC123595.1, AC123595.2, AC124067.2, AC124067.4, AC124276.1, AC124283.1, AC124319.1, AC124319.2, AC124784.1, AC125494.1, AC125611.3, AC126696.1, AC126763.1, AC127002.2, AC127029.2, AC127496.6, AC127537.1, AC128709.1, AC130343.2, AC130371.2, AC131159.2, AC131391.1, AC132872.1, AC132872.2,
AC132872.3, AC133550.2, AC133550.3, AC134043.2, AC134312.2, AC134349.1, AC134772.1, AC135048.2, AC135048.3, AC135050.3, AC135050.4, AC135050.5, AC135178.4, AC135371.1, AC136475.2, AC136475.4, AC136475.5, AC136475.8, AC137590.2, AC137630.3, AC137834.2, AC137894.1, AC138028.4, AC138207.4, AC138512.1,
AC138811.1, AC138932.2, AC138932.5, AC139149.1, AC139493.2, AC139530.3, AC139887.1, AC140847.1, AC142472.1, AC144450.1, AC144831.1, AC145207.2, AC145285.3, AC145285.6, AC147067.1, AC211476.2, AC231533.1, AC233280.1, AC233992.1, AC233992.3, AC234772.2, AC239868.3, AC242426.2, AC242426.3, AC242842.1,
AC243547.2, AC243571.2, AC243585.2, AC243829.1, AC244453.1, AC244453.3, AC244517.11, AC244517.4, AC244517.7, AC245014.1, AC245014.3, AC245052.1, AC245140.2, AC245164.1, AC245884.1, AC245884.9, AC246680.1, AC246785.3, AC254633.1, ACAA1, ACAA2, ACACA, ACAD10, ACAD11, ACAD8,
ACAD9, ACADL, ACADM, ACADSB, ACADVL, ACAP1, ACAP2, ACAP3, ACAT1, ACAT2, ACBD3, ACBD4, ACBD5, ACBD7, ACCS, ACE, ACIN1, ACKR2, ACKR3, ACLY, ACO1, ACO2, ACOT11, ACOT13, ACOT2,
ACOT7, ACOT8, ACOT9, ACOX1, ACOX2, ACOX3, ACP1, ACP2, ACP3, ACP5, ACRBP, ACSF2, ACSF3, ACSL3, ACSL4, ACSS2, ACSS3, ACTA2, ACTB, ACTG1, ACTG1P25, ACTL10, ACTL6A, ACTMAP, ACTN1,
ACTN1-DT, ACTN4, ACTR10, ACTR1B, ACTR2, ACTR3, ACTR3C, ACTR5, ACTR6, ACTR8, ACTRT3, ACVR1, ACVR1B, ACVR1C, ACVR2A, ACVR2B, ACVRL1, ACY1, ACYP1, ACYP2, AD000671.3, ADA, ADAM10, ADAM11, ADAM15,
ADAM17, ADAM23, ADAM29, ADAM32, ADAM8, ADAM9, ADAMTS1, ADAMTS10, ADAMTS12, ADAMTS14, ADAMTS16, ADAMTS16-DT, ADAMTS17, ADAMTS18, ADAMTS3, ADAMTS5, ADAMTS6, ADAMTS7, ADAMTS7P1, ADAMTS7P4, ADAMTS9, ADAMTS9-AS1, ADAMTSL1, ADAMTSL4, ADAMTSL5,
ADAR, ADARB1, ADAT1, ADAT2, ADCK2, ADCK5, ADCY1, ADCY2, ADCY3, ADCY6, ADCY6-DT, ADCY7, ADCY9, ADCYAP1, ADD1, ADD3, ADD3-AS1, ADGRA1, ADGRA2, ADGRA3, ADGRB2, ADGRE3, ADGRG1, ADGRG3, ADGRG6,
ADGRL1-AS1, ADGRL3, ADGRL4, ADGRV1, ADH1C, ADH5, ADHFE1, ADIPOR1, ADIPOR2, ADIRF, ADISSP, ADK, ADM, ADM5, ADNP, ADNP-AS1, ADNP2, ADO, ADORA2A, ADORA2A-AS1, ADPGK, ADPGK-AS1, ADPRH, ADPRHL1, ADPRM,
ADRA1A, ADRA1D, ADRM1, ADSL, ADSS1, ADTRP, AEBP1, AEBP2, AEN, AF111167.1, AF111169.3, AF129075.2, AF129408.1, AF186192.3, AFAP1, AFAP1L1, AFAP1L2, AFDN, AFF1, AFF2, AFF4, AFF4-DT, AFG1L, AFG2A, AFG3L1P,
AFG3L2, AFMID, AFTPH, AGA, AGAP3, AGBL2, AGBL3, AGBL4, AGBL5, AGBL5-AS1, AGER, AGFG1, AGFG2, AGK, AGK-DT, AGL, AGMAT, AGO2, AGO3, AGO4, AGPAT1, AGPAT2, AGPAT3, AGPAT4, AGPAT5,
AGRN, AGT, AGTPBP1, AGTRAP, AHCTF1, AHCY, AHCYL1, AHCYL2, AHDC1, AHI1, AHI1-DT, AHNAK, AHNAK2, AHRR, AHSA1, AHSA2P, AIDA, AIG1, AIMP1, AIMP2, AJ003147.1, AJ003147.2, AJ009632.2, AJ011931.1, AJAP1,
AJM1, AJUBA, AK1, AK2, AK3, AK4, AK5, AK6, AK8, AK9, AKAP1, AKAP1-DT, AKAP10, AKAP11, AKAP12, AKAP13, AKAP19, AKAP2, AKAP3, AKAP6, AKAP8, AKAP8L, AKAP9, AKIP1, AKIRIN1,
AKIRIN2, AKNA, AKNAD1, AKR1A1, AKR1B1, AKR1D1, AKR1E2, AKR7A2, AKT1, AKT1S1, AKT2, AKT3, AKTIP, AL008635.1, AL008721.2, AL008726.1, AL020996.1, AL020997.2, AL021408.1, AL021578.1, AL021707.1, AL021707.3, AL021707.5, AL021707.6, AL021707.7,
AL021707.8, AL021878.2, AL022067.1, AL022157.1, AL022313.2, AL022322.1, AL022328.1, AL022328.3, AL022724.2, AL023803.3, AL023806.1, AL023881.1, AL031432.3, AL031600.3, AL031665.2, AL031705.1, AL031710.2, AL031714.1, AL031768.1, AL031772.1, AL031773.1, AL031775.1, AL031848.2, AL031985.3, AL033381.2,
AL033528.2, AL034374.1, AL034428.1, AL035404.2, AL035420.3, AL035658.1, AL035691.1, AL049597.2, AL049780.2, AL049796.1, AL049874.3, AL050403.2, AL080276.2, AL109614.1, AL109811.4, AL109914.1, AL109976.1, AL117190.2, AL117332.1, AL117379.1, AL118558.3, AL121583.1, AL121672.3, AL121761.1, AL121790.2,
AL121906.1, AL121944.1, AL122023.1, AL132642.1, AL132857.1, AL133330.1, AL133346.1, AL133410.2, AL133492.1, AL133499.1, AL133551.1, AL135787.1, AL135905.1, AL136131.3, AL136141.1, AL136172.1, AL136295.2, AL136301.1, AL136309.4, AL136982.2, AL136982.7, AL136985.2, AL137026.1, AL137027.1, AL137060.3,
AL137071.1, AL137784.2, AL137796.1, AL137798.1, AL137802.1, AL137802.2, AL137856.1, AL138762.1, AL138767.1, AL138831.1, AL138831.2, AL138885.2, AL138963.4, AL138966.2, AL139035.1, AL139099.1, AL139099.4, AL139161.1, AL139286.2, AL139287.1, AL139288.1, AL139317.3, AL139412.1, AL139420.2, AL157378.1,
AL157400.5, AL157813.1, AL157871.5, AL157888.1, AL158071.4, AL158151.3, AL158211.3, AL158835.2, AL159972.1, AL160291.1, AL160313.1, AL160408.2, AL161421.1, AL161640.1, AL161669.3, AL161756.1, AL161772.1, AL161937.1, AL162231.2, AL162274.1, AL162274.2, AL162386.2, AL162412.1, AL162424.1, AL162497.1,
AL162726.1, AL162741.1, AL162742.1, AL163953.1, AL352979.2, AL353608.1, AL353622.2, AL353651.1, AL353651.2, AL353708.3, AL353771.1, AL353801.2, AL353801.3, AL353803.2, AL353803.4, AL354811.1, AL354824.1, AL354892.1, AL354919.2, AL355001.2, AL355075.4, AL355097.1, AL355102.1, AL355297.2, AL355490.2,
AL356019.1, AL356481.2, AL356481.3, AL356488.2, AL357033.1, AL357033.3, AL357054.4, AL357140.2, AL357314.1, AL357500.1, AL358472.4, AL358613.2, AL358781.1, AL358790.1, AL358933.1, AL359182.1, AL359233.1, AL359317.1, AL359397.1, AL359636.1, AL359636.2, AL359710.1, AL359711.2, AL359764.1, AL359878.1,
AL360012.1, AL360182.2, AL365295.1, AL365436.2, AL390254.1, AL390728.6, AL390816.2, AL390866.1, AL391069.3, AL391262.1, AL391335.1, AL391834.2, AL392046.1, AL392172.1, AL442067.2, AL442128.2, AL442638.1, AL445237.1, AL445288.1, AL445307.1, AL445471.2, AL445490.1, AL445685.1, AL449266.1, AL449423.1,
AL451007.2, AL451085.1, AL512288.1, AL512380.2, AL512506.1, AL512598.1, AL512604.3, AL512625.2, AL513211.1, AL513218.1, AL513320.1, AL513327.1, AL583722.1, AL583722.2, AL583722.4, AL583810.2, AL590438.1, AL590666.1, AL590705.1, AL590714.1, AL590787.1, AL591167.1, AL591684.1, AL591845.1, AL592071.1,
AL592078.1, AL592166.1, AL592211.1, AL596094.1, AL606468.1, AL627171.1, AL645608.1, AL645608.7, AL645608.8, AL645924.1, AL645941.1, AL645941.3, AL646090.1, AL662797.1, AL662884.1, AL663074.1, AL669970.2, AL671710.1, AL672277.1, AL683887.1, AL691403.2, AL691432.2, AL731571.1, AL731577.2, AL732292.2,
AL732314.6, AL807752.3, AL807752.5, ALAD, ALAS1, ALCAM, ALDH16A1, ALDH1A2, ALDH1A3, ALDH1A3-AS1, ALDH1B1, ALDH1L2, ALDH2, ALDH3A1, ALDH3A2, ALDH3B1, ALDH4A1, ALDH6A1, ALDH7A1, ALDH9A1, ALDOA, ALDOC, ALG1, ALG10, ALG11,
ALG12, ALG13, ALG14, ALG2, ALG3, ALG5, ALG8, ALG9, ALK, ALKAL1, ALKAL2, ALKBH1, ALKBH2, ALKBH3, ALKBH3-AS1, ALKBH5, ALKBH6, ALKBH7, ALKBH8, ALOX12, ALOX12B, ALOXE3, ALPK1, ALPK2, ALPL,
ALS2, ALX1, ALX4, AMACR, AMBRA1, AMD1, AMDHD1, AMDHD2, AMER1, AMER3, AMFR, AMH, AMIGO2, AMIGO3, AMMECR1, AMMECR1L, AMN, AMOTL1, AMOTL2, AMPD2, AMPD3, AMPH, AMT, AMZ1, AMZ2,
AMZ2P1, ANAPC1, ANAPC10, ANAPC11, ANAPC13, ANAPC15, ANAPC16, ANAPC2, ANAPC4, ANAPC5, ANAPC7, ANG, ANGEL1, ANGEL2, ANGPT1, ANGPTL2, ANGPTL4, ANGPTL6, ANGPTL8, ANK1, ANK2, ANK3, ANKAR, ANKDD1A, ANKH,
ANKHD1, ANKHD1-DT, ANKHD1-EIF4EBP3, ANKIB1, ANKLE1, ANKLE2, ANKMY1, ANKMY2, ANKRA2, ANKRD10, ANKRD11, ANKRD11-AS2, ANKRD12, ANKRD13A, ANKRD13B, ANKRD13C, ANKRD13C-DT, ANKRD13D, ANKRD16, ANKRD17, ANKRD17-DT, ANKRD18B, ANKRD20A8P, ANKRD26P3, ANKRD27,
ANKRD28, ANKRD29, ANKRD30B, ANKRD30BL, ANKRD31, ANKRD33B, ANKRD33BP1, ANKRD34A, ANKRD34B, ANKRD36, ANKRD36B, ANKRD36C, ANKRD37, ANKRD40, ANKRD42, ANKRD42-DT, ANKRD44, ANKRD45, ANKRD50, ANKRD52, ANKRD53, ANKRD54, ANKRD55-AS1, ANKRD60, ANKRD7,
ANKRD9, ANKS1A, ANKS1B, ANKS3, ANKS6, ANKUB1, ANKZF1, ANLN, ANO1, ANO10, ANO4, ANO6, ANO7, ANO9, ANP32A, ANP32B, ANP32E, ANPEP, ANTKMT, ANTXR1, ANTXR2, ANXA1, ANXA11, ANXA2, ANXA2R,
ANXA2R-AS1, ANXA3, ANXA4, ANXA8L1, AOPEP, AOX1, AP000282.1, AP000547.3, AP000640.1, AP000692.2, AP000697.1, AP000769.2, AP000781.1, AP000842.1, AP000864.1, AP000879.1, AP000892.1, AP000911.1, AP000936.1, AP000941.1, AP001062.1, AP001062.2, AP001062.3, AP001107.2, AP001107.3,
AP001107.5, AP001107.6, AP001160.2, AP001160.3, AP001172.2, AP001178.1, AP001178.3, AP001267.1, AP001267.2, AP001267.4, AP001269.4, AP001363.1, AP001363.2, AP001412.1, AP001432.1, AP001437.1, AP001442.1, AP001453.1, AP001476.1, AP001476.2, AP001476.3, AP001604.1, AP001619.1, AP001790.1, AP001970.1,
AP001972.4, AP002383.2, AP002433.1, AP002478.2, AP002770.1, AP002807.1, AP003064.2, AP003068.1, AP003068.3, AP003071.3, AP003071.4, AP003096.1, AP003119.3, AP003306.2, AP003419.2, AP003419.3, AP003550.1, AP003680.1, AP003900.1, AP004609.3, AP005137.2, AP005264.1, AP005329.3, AP005899.1, AP006287.2,
AP006587.1, AP006621.1, AP006621.4, AP1AR, AP1G1, AP1G2, AP1M1, AP1S3, AP2A1, AP2A2, AP2B1, AP2M1, AP2S1, AP3B1, AP3B2, AP3D1, AP3M1, AP3M2, AP3S1, AP3S2, AP4B1, AP4E1, AP4M1, AP4S1, AP5B1,
AP5M1, AP5S1, AP5Z1, APAF1, APBA1, APBA2, APBA3, APBB1, APBB1IP, APBB2, APBB3, APC, APC2, APCDD1L, APCDD1L-DT, APEH, APEX1, APEX2, APH1A, APH1B, API5, APIP, APLP2, APMAP, APOBEC3B,
APOBEC3D, APOBEC3G, APOC1P1, APOL2, APOL3, APOL6, APOLD1, APOM, APOO, APP, APP-DT, APPBP2, APPL1, APPL2, APRT, APTR, APTX, AQP3, AQP4-AS1, AQR, AR, ARAP1, ARAP2, ARAP2-AS1, ARAP3,
ARB2A, ARCN1, AREG, AREL1, ARF1, ARF3, ARF4, ARF5, ARF6, ARFGAP1, ARFGAP2, ARFGAP3, ARFGEF1, ARFGEF2, ARFIP1, ARFIP2, ARFRP1, ARG2, ARGLU1, ARHGAP1, ARHGAP10, ARHGAP11B-DT, ARHGAP12, ARHGAP15, ARHGAP17,
ARHGAP18, ARHGAP20, ARHGAP21, ARHGAP22, ARHGAP23, ARHGAP24, ARHGAP25, ARHGAP26, ARHGAP27, ARHGAP28, ARHGAP29, ARHGAP29-AS1, ARHGAP31, ARHGAP31-AS1, ARHGAP32, ARHGAP33, ARHGAP35, ARHGAP36, ARHGAP4, ARHGAP40, ARHGAP42, ARHGAP44, ARHGAP45, ARHGAP5, ARHGDIA,
ARHGDIG, ARHGEF1, ARHGEF10, ARHGEF12, ARHGEF17, ARHGEF18, ARHGEF19, ARHGEF2, ARHGEF2-AS1, ARHGEF2-AS2, ARHGEF25, ARHGEF26-AS1, ARHGEF28, ARHGEF3, ARHGEF33, ARHGEF37, ARHGEF39, ARHGEF4, ARHGEF40, ARHGEF7, ARHGEF7-AS2, ARHGEF9, ARID1A, ARID1B, ARID2,
ARID3A, ARID3B, ARID4A, ARID4B, ARID5B, ARIH1, ARIH2, ARK2C, ARK2N, ARL1, ARL10, ARL14EPL, ARL14EPP1, ARL15, ARL16, ARL2, ARL2-SNX15, ARL2BP, ARL3, ARL4A, ARL4C, ARL4D, ARL5B, ARL6, ARL6IP1,
ARL6IP4, ARL6IP5, ARL6IP6, ARL8A, ARL9, ARMC1, ARMC10, ARMC2, ARMC5, ARMC6, ARMC7, ARMC8, ARMC9, ARMCX4, ARMH1, ARMH3, ARMH4, ARNT, ARNT2, ARNT2-DT, ARPC1A, ARPC1B, ARPC2, ARPC3, ARPC4,
ARPC4-TTLL3, ARPC5, ARPC5L, ARPIN, ARPIN-AP3S2, ARPP19, ARPP21, ARRB1, ARRB2, ARRDC1, ARRDC1-AS1, ARRDC2, ARRDC3, ARRDC3-AS1, ARSA, ARSB, ARSD, ARSG, ARSJ, ARSK, ART3, ARTN, ARV1, ARVCF, ARX,
ASAH1, ASAH2B, ASAP1, ASAP3, ASB1, ASB13, ASB16, ASB16-AS1, ASB18, ASB5, ASB6, ASCC1, ASCC3, ASCL2, ASF1B, ASGR1, ASH1L, ASH2L, ASIC1, ASIC2, ASNS, ASNSD1, ASNSP3, ASPH, ASPHD2,
ASPM, ASPSCR1, ASS1, ASTE1, ASTN1, ASTN2, ASXL1, ASXL3, ASZ1, ATAD1, ATAD2, ATAD2B, ATAD3A, ATAD3B, ATAT1, ATE1, ATF1, ATF2, ATF3, ATF4, ATF5, ATF6-DT, ATF6B, ATF7, ATF7-NPFF,
ATF7IP, ATG10, ATG101, ATG12, ATG13, ATG16L1, ATG16L2, ATG3, ATG4B, ATG4C, ATG4D, ATG5, ATG7, ATG9A, ATG9B, ATL1, ATL2, ATL3, ATM, ATMIN, ATN1, ATOH8, ATOSA, ATOSB, ATOX1,
ATP10A, ATP10D, ATP11A, ATP11B, ATP13A1, ATP13A2, ATP13A3, ATP13A4, ATP1A1-AS1, ATP1B1, ATP1B3, ATP23, ATP2A2, ATP2A3, ATP2B1, ATP2B1-AS1, ATP2B4, ATP2C1, ATP2C2, ATP5F1A, ATP5F1B, ATP5F1C, ATP5F1D, ATP5F1E, ATP5IF1,
ATP5MC1, ATP5MC2, ATP5ME, ATP5MG, ATP5MJ, ATP5PB, ATP5PD, ATP5PDP1, ATP5PF, ATP5PO, ATP6AP2, ATP6V0A1, ATP6V0B, ATP6V0C, ATP6V0D1, ATP6V0D1-DT, ATP6V0E1, ATP6V0E2, ATP6V0E2-AS1, ATP6V1A, ATP6V1C1, ATP6V1C2, ATP6V1D, ATP6V1E1, ATP6V1E2,
ATP6V1F, ATP6V1G1, ATP6V1G2, ATP6V1G2-DDX39B, ATP6V1H, ATP7B, ATP8A1, ATP8B1, ATP8B1-AS1, ATP8B2, ATP8B3, ATP8B4, ATP9A, ATP9B, ATPAF1, ATPAF2, ATPSCKMT, ATRAID, ATRN, ATXN1, ATXN10, ATXN1L, ATXN2, ATXN2-AS, ATXN2L,
ATXN3, ATXN7, ATXN7L1, ATXN7L2, ATXN7L3, ATXN7L3-AS1, ATXN8OS, AUNIP, AUP1, AURKA, AURKB, AURKC, AUTS2, AVEN, AVIL, AVL9, AVPI1, AVPR2, AXDND1, AXIN2, AXL, AZI2, AZIN1, AZIN2, B2M,
B3GALNT2, B3GALT4, B3GALT6, B3GALT9, B3GAT3, B3GLCT, B3GNT2, B3GNT4, B3GNT5, B3GNT9, B4GALNT1, B4GALNT4, B4GALT1-AS1, B4GALT2, B4GALT3, B4GALT4, B4GALT6, B4GALT7, B4GAT1, B4GAT1-DT, B9D1, B9D2, BAALC, BABAM1, BABAM2,
BACC1, BACE2, BACH1-IT1, BACH2, BAG1, BAG2, BAG3, BAG4, BAG5, BAG6, BAHCC1, BAHD1, BAIAP2L2, BAIAP3, BAMBI, BANF1, BANP, BAP1, BARD1, BARHL1, BARHL2, BARX1, BARX1-DT, BARX2, BASP1,
BASP1-AS1, BATF3, BAX, BAZ1A, BAZ1A-AS1, BAZ1B, BAZ2A, BAZ2B, BAZ2B-AS1, BBC3, BBIP1, BBLN, BBOF1, BBS2, BBS4, BBS7-DT, BBS9, BBX, BCAM, BCAN, BCAP29, BCAP31, BCAR1, BCAR1P1, BCAR3,
BCAS2, BCAS3, BCAS4, BCAT1, BCAT2, BCCIP, BCDIN3D, BCDIN3D-AS1, BCKDHA, BCKDK, BCL10, BCL2, BCL2A1, BCL2L1, BCL2L11, BCL2L12, BCL2L13, BCL2L2, BCL2L2-PABPN1, BCL3, BCL6, BCL6B, BCL7A, BCL7B, BCL7C,
BCL9, BCL9L, BCOR, BCR, BCS1L, BDKRB1, BDKRB2, BDNF, BDNF-AS, BDP1, BEAN1, BECN1, BEND3, BEND6, BEST1, BET1, BET1L, BEX3, BEX4, BFAR, BFSP1, BHLHE40, BHLHE40-AS1, BHLHE41, BICC1,
BICD1, BICD1-AS1, BICD2, BICDL1, BICRA, BICRA-AS2, BICRAL, BID, BIN1, BIRC2, BIRC3, BIRC6, BISPR, BIVM, BKGD, BLCAP, BLM, BLMH, BLOC1S1, BLOC1S2, BLOC1S4, BLOC1S6, BLTP1, BLTP2, BLTP3B,
BLTP3B-DT, BLVRA, BLVRB, BLZF1, BMAL2, BMERB1, BMF, BMI1, BMP1, BMP2K, BMP2K-DT, BMP4, BMP6, BMP8B, BMPER, BMPR1A, BMPR2, BMS1, BMS1P22, BMS1P4, BMS1P4-AGAP5, BNC1, BNC2, BNC2-AS1, BNIP2,
BNIP3, BNIP3L, BNIP3P26, BOC, BOD1L1, BOK, BOLA1, BOLA2B, BOLA2P3, BOLA3, BOLL, BOP1, BORA, BORCS5, BORCS7, BORCS8, BPGM, BPHL, BPI, BPNT2, BPTF, BRAF, BRAP, BRAT1, BRCA1,
BRCA2, BRCC3, BRD1, BRD10, BRD2, BRD3, BRD3OS, BRD4, BRD7, BRD8, BRD9, BRF1, BRI3, BRICD5, BRINP1, BRINP3, BRINP3-DT, BRIP1, BRIX1, BRME1, BRMS1, BRMS1L, BROX, BRPF3, BRSK1,
BRSK2, BRWD1, BRWD3, BSCL2, BSG, BSN, BSN-DT, BST1, BST2, BTBD1, BTBD10, BTBD19, BTBD2, BTBD3, BTBD6, BTBD7, BTBD9, BTD, BTF3, BTF3L4, BTG1, BTG2, BTG2-DT, BTG3, BTG3-AS1,
BTG4, BTN2A1, BTN2A2, BTN2A3P, BTN3A2, BTN3A3, BTNL12P, BTNL9, BUB1, BUB3, BUD13, BUD13-DT, BUD23, BUD31, BX072579.1, BX072579.2, BX284668.6, BX323046.1, BX539320.1, BZW1, BZW1-AS1, BZW2, C10orf105, C10orf143, C10orf88,
C10orf88B, C10orf95-AS1, C11orf24, C11orf58, C11orf68, C11orf71, C11orf91, C11orf98, C12orf56, C12orf57, C12orf60, C12orf75, C12orf76, C13orf46, C14orf119, C14orf132, C14orf39, C14orf93, C15orf40, C15orf61, C15orf62, C16orf46, C16orf95, C16orf95-DT, C17orf100,
C17orf107, C17orf114, C17orf58, C17orf67, C17orf75, C18orf32, C18orf54, C19orf12, C19orf25, C19orf38, C19orf44, C19orf48P, C19orf81, C1D, C1GALT1, C1orf122, C1orf167, C1orf174, C1orf198, C1orf21, C1orf21-DT, C1orf216, C1orf35, C1orf50, C1orf52,
C1orf53, C1orf56, C1orf74, C1QA, C1QBP, C1QL1, C1QL2, C1QTNF1, C1QTNF12, C1QTNF6, C1QTNF9B, C1R, C1RL, C1RL-AS1, C1S, C2, C20orf96, C21orf58, C21orf91, C22orf23, C22orf46P, C2CD2, C2CD2L, C2CD3, C2CD5,
C2orf15, C2orf42, C2orf68, C2orf69P1, C2orf76, C2orf92, C3orf38, C3orf52, C3orf62, C3orf70, C3orf80, C4A, C4B, C4orf33, C4orf36, C4orf46, C5, C5AR1, C5orf15, C5orf24, C5orf34, C5orf47, C5orf52, C6orf120, C6orf132,
C6orf136, C6orf141, C6orf47, C6orf52, C6orf58, C6orf62, C7, C8G, C8orf33, C8orf34, C8orf44, C8orf58, C8orf82, C9, C9orf163, C9orf72, C9orf78, C9orf85, CA10, CA12, CA13, CA14, CA2, CA3, CA4,
CA5B, CA5BP1, CA7, CA8, CA9, CAAP1, CAB39, CAB39L, CABCOCO1, CABIN1, CABLES1, CABYR, CACFD1, CACHD1, CACNA1A, CACNA1D, CACNA1H, CACNA2D1, CACNA2D3, CACNA2D4, CACNB3, CACNB4, CACNG8, CACTIN, CACTIN-AS1,
CACUL1, CACYBP, CADM1, CADM4, CADPS2, CAGE1, CALB2, CALCOCO2, CALCRL, CALD1, CALHM2, CALHM5, CALHM6, CALM1, CALM2, CALM3, CALN1, CALR, CALR3, CALU, CALY, CAMK1, CAMK2B, CAMK2D, CAMK2G,
CAMK2N1, CAMK4, CAMKK1, CAMKK2, CAMKMT, CAMSAP1, CAMSAP2, CAMTA1, CAMTA2, CAND1, CAND2, CANT1, CANX, CAP1, CAP2, CAPG, CAPN10, CAPN12, CAPN15, CAPN2, CAPN3, CAPN5, CAPN7, CAPNS1, CAPRIN1,
CAPRIN2, CAPS, CAPS2, CAPZA1, CAPZA2, CAPZB, CARD10, CARD11, CARD14, CARD19, CARD8, CARD9, CARF, CARHSP1, CARM1, CARMIL1, CARS1, CARS2, CASC11, CASC2, CASC3, CASD1, CASK, CASKIN2, CASP1,
CASP2, CASP3, CASP4, CASP4LP, CASP5, CASP6, CASP7, CASP8, CASP8AP2, CASP9, CASS4, CAST, CASTOR1, CASTOR3P, CASZ1, CATIP-AS1, CATSPER2P1, CATSPERD, CATSPERG, CATSPERH, CATSPERQ, CAV1, CAV2, CAV2-DT, CAVIN1,
CAVIN2, CAVIN3, CBFA2T2, CBFB, CBL, CBLB, CBLL1, CBLL1-AS1, CBLN1, CBLN3, CBR1, CBR3, CBR3-AS1, CBR4, CBX1, CBX2, CBX3, CBX3P2, CBX4, CBX5, CBX7, CBX8, CC2D1A, CC2D2B, CCAR1,
CCAR2, CCBE1, CCDC102A, CCDC102B, CCDC106, CCDC107, CCDC110, CCDC112, CCDC117, CCDC12, CCDC121, CCDC122, CCDC124, CCDC126, CCDC127, CCDC134, CCDC136, CCDC137, CCDC138, CCDC142, CCDC144CP, CCDC146, CCDC148, CCDC149, CCDC150,
CCDC154, CCDC157, CCDC158, CCDC159, CCDC163, CCDC169, CCDC169-SOHLH2, CCDC170, CCDC171, CCDC174, CCDC18, CCDC183, CCDC184, CCDC186, CCDC190, CCDC191, CCDC194, CCDC24, CCDC25, CCDC28A, CCDC28A-AS1, CCDC28B, CCDC3, CCDC30, CCDC34,
CCDC38, CCDC40, CCDC43, CCDC47, CCDC51, CCDC57, CCDC59, CCDC6, CCDC62, CCDC7, CCDC71, CCDC71L, CCDC74A, CCDC77, CCDC78, CCDC80, CCDC82, CCDC83, CCDC85B, CCDC85C, CCDC86, CCDC87, CCDC88A, CCDC88B, CCDC88C,
CCDC9, CCDC90B, CCDC91, CCDC92, CCDC97, CCDC9B, CCER1, CCL2, CCL27, CCM2, CCM2L, CCN1, CCN2, CCN3, CCN4, CCNA2, CCNB1, CCNB1IP1, CCNB2, CCNC, CCND1, CCND3, CCNDBP1, CCNE1, CCNE2
